Rv2621c iModulon
Mycobacterium tuberculosis H37Rv, iModulonDB, dataset modulome

Regulator: Rv2621c
Function: iModulon labeled with predicted regulon with unknown function
Category: Unknown Function
Overlap with the known regulon: precision 40%, recall 100%
Method: independent component analysis of an RNA expression compendium
Expression variance explained: 0.69%

Member genes:
- Rv1461: hypothetical protein [Post-translational modification, protein turnover,and chaperones]
- Rv1462: hypothetical protein [Post-translational modification, protein turnover,and chaperones]
- Rv1463: ABC transporter ATP-binding protein [Post-translational modification, protein turnover,and chaperones]
- csd (Rv1464): cysteine desulfurase [Amino acid transport and metabolism]
- Rv1465: nitrogen fixation related protein [Energy production and conversion]
- Rv1466: hypothetical protein [Function unknown]
